Gene set: Pallidum
Species: Mus musculus
Database: Enrichr library Allen Brain Atlas
Set type: genes expressed above or below the brain average in a brain structure
Resource: http://www.brain-map.org/

Up-regulated or higher (301):
Spink1, Nupr1, Slc6a1, Insyn2a, Otos, Slc23a1, Htr7, Tac1, Cd200r1, Dgat2, Pdik1l, Syce1, Frmd8, Postn, Kprp, Klhl10, Drd1, Tbc1d8, Emx1, Ddah1, Tecta, Gpr88, Igbp1, Otof, Gtf3c5,
Hoxb8, Rem2, Cdc42ep3, Rarb, Nphp1, Gad1, Epx, Atp11b, Scn5a, C19ORF38, Ngb, Mest, Atp8b3, E2f2, Lypd1, Alppl2, Ano2, Magi3, Calr3, Csrp1, Cyth2, Lrrc55, Lhx6, Papolb, Xpo1,
Tac2, Slc22a1, Tspan10, Orc5, Gnal, Gjd4, Pde8b, Tyrp1, Eno4, Polr1f, Cldnd2, Tmem239, Mef2a, Cartpt, Kcna5, Hexb, Magel2, Nts, Bcl11b, Cd4, Lmo1, Samd5, Zfp667, Sap30bp, Rab3b,
Mn1, Ngfr, Crisp2, Mfng, Eps8l1, Tomm70a, Tifa, Il36g, Kcnip2, Ascl1, Txndc5, Tdrd3, Sertad4, Ntrk1, Adora2a, Aqp2, Rxfp3, Tfap2e, Scn3a, Ecel1, Fstl5, Rasd2, Wnt2, Slc25a13, Wnt3a,
Tacr3, Fubp1, Pcdh8, Gpx6, Pbld1, Nanos1, Erlin1, Arl13b, Kazn, Chad, Cln3, Rgs2, Scgb3a2, Cpa3, Npy2r, Pbx3, Wfs1, Slc10a4, Srd5a2, Gabrg1, Strn, Gpr149, Crym, ZNF189, Arl6,
Mnx1, Itk, Cdc42ep2, Tiam2, Hydin, Gcnt3, Elfn1, Slc40a1, Drd2, Adarb2, Il17b, Pde10a, Apln, Lingo3, Gata3, Cdh4, Slc22a2, Nup93, Cog8, Tcl1, Cmtm7, Rasgrp2, Bcr, P2ry10, Ezr,
Vwa5a, Wdpcp, Or6a2, Il1rl2, Sowaha, Tbc1d16, Prss46, Glt6d1, Slc17a8, Plac1, Mrgprx2, Spsb2, Acer3, Sectm1b, Prkar2b, Gabrd, Rhoh, Efhc2, Ufsp1, Oxt, Kcna4, Isoc1, Riok2, Ssbp4, Epm2aip1,
Galr1, Rxrg, Ccnj, Gtf3a, Gal, Fgfbp1, Slc35f1, Mchr1, Esr1, Sytl5, Evx2, Meis2, Insrr, Mybph, Ocm, Ncaph, Apobec4, Man1a, Cabyr, Serpina9, Pcdhb3, Sema3c, Flrt3, Crabp1, Tmc7,
Htr1b, Kcnj2, P3h3, Snx20, Gpr83, Ifit1bl2, Slc5a7, Zswim6, Cacna2d2, Lzic, Alk, Grk5, Odf1, Fgd6, Nr2f2, C1qc, Adcy5, Ppp1r2, Rbbp6, Nrp2, Chrm4, Cd44, Gpr6, Atxn1, Isl1,
Drd5, Myl6b, Rgs9, Crip1, Opn1sw, Lenep, Lancl3, Tmem164, Drd3, Plekhb1, Chmp1b, Etfa, Eppin, Stk26, Gpc3, Inf2, Slc3a1, Il27ra, Neto1, Zscan20, Cpne5, Megf10, Slc32a1, Ap4m1, Mzf1,
Tmem65, Slc18a3, Ebf4, Dlx6, Pde7b, C1qtnf3, Oprd1, Lpar5, Rala, Coq8b, Gad2, Gnrh1, Syde2, Rcn1, Spag11b, Abcc6, Otop3, Gpx1, Eaf2, Gprin3, Pcdhac1, Ric8b, Kcnq5, Fabp1, Cd5,
Pard3, Slc5a11, Dhx30, Klhl5, Clip4, Dock10, Htr1a, Elmo1, Araf, Dcxr, Peg10, Tacr1, Syt6, Eya2, Psapl1, Rgs20, CYP3A7, Smg5, S100pbp, Gucy1a1, C11ORF94, Avil, Spc24, Pdyn, Gbx1,
Ung

Down-regulated or lower (300):
Grp Aard Adam9 Adamts17 Adamts2 Adamtsl2 Agap3 Agrn Aifm3 Akap13 Aldh7a1 Alg1 Anxa11 Arhgap17 Arhgdig Arid5b Arl6ip4 Arl8b Asb5 Atm Atp4a Bcl10 Bdnf Bicdl1 Bin3
Bmal1 Bmp5 C10ORF88 C17ORF53 C2cd2 C2ORF72 Camta2 Carmil2 Cars1 Casp9 Cbx8 Ccdc28b Ccdc97 Ccr7 Cdan1 Cdc25b Cdkn2b Cept1 Chchd1 Chek2 Chm Chmp2b Clasp1 Clint1 Cnot4
Cog5 Col12a1 Col27a1 Cr1l Crkl Cstb Ctif Cubn Cxcl3 Cxxc5 Cyp7a1 Cys1 Dand5 Dennd4b Dgke Dis3 Dkk3 Dmxl1 Dnase1l1 Dok4 Dscam Efna3 Eif3k Entr1 Ephb3
Erc1 Exosc4 Eya4 Fam8a1 Farsa Fech Fgf13 Foxk2 Fpgt Fth1 Galnt9 Gatad2a Gbf1 Gfral Ghsr Glis3 Gpr180 Hdac4 Hdhd3 Hecw1 Hexim2 Hipk3 Hkdc1 Hsd11b2 Icmt
Ift54 Igfbp5 Il11ra1 Intu Invs Irx2 Itga7 Jak3 Jrkl Kat8 Katnb1 Kcnh7 Elk1 Kcnj3 Kcnj6 Kcnq2 Kif1c Klhl14 Kpna1 Kpna4 Lamc2 Lamtor3 Laptm4a Lepr Lhx4
Lig3 Lrfn2 Lrrfip1 Map2k2 Mapk11 Mapk13 Mast4 Mavs Mcm9 Med18 Med24 Mfsd12 Mier3 Minpp1 Mitd1 Mlx Mmaa Mtch2 Mtfp1 Mthfsd Mul1 Myb Myh7 Ndufs1 Nfatc2ip
Nid1 Nol10 Nop53 Npnt Nr1d1 Nr1h4 Nrn1 Nsun6 Nt5dc3 Nvl Ociad1 Orai2 Osgin2 Pacsin3 Pars2 Parva Pde3b Pelo Pfn1 Phf20 Pid1 Plch2 Plg Plxdc1 Poglut1
Polr1c Polr2a Rbp7 Polr3k Pomp Ppfibp2 Ppm1g Prdm5 Prmt7 Psmb2 Psmc3 Psme3 Psmf1 Ptcra Ptpn14 Pus7l Pygl Rab20 Rad1 Ramac Rara Rbbp5 Rbfa Rbm38 Rel
Rem1 Rfx7 Rgs19 Rhbdf1 Rhoj Rigi Rnf144a Rps10 Rsad1 Rxrb Rxylt1 Sall3 Sarm1 Sec11a Sec23a Sec24b Sema7a Septin2 Sfrp1 Sh3gl1 Siglece Slc16a5 Slc16a9 Slc27a3 Slc35a4
Slc38a12 Slc39a9 Slc4a8 Slc7a13 Smarcd2 Snap29 Snap91 Snn Snrpd3 Sprr1a Spsb1 Ssna1 Stard10 Stk31 Stk38l Suds3 Sv2b Szt2 Tapt1 Tbx21 Tbx22 Me1 Tcf19 Thumpd2 Tle6
Tmem108 Tmem150c Tmem43 Tmem74 Tnks2 Tonsl Top2b Traf2 Traf7 Trmu Tsen2 Ttc4 Ttf2 Tubd1 Tymp Tyw2 Ube3c Ubxn11 Uchl5 Uggt2 Upf2 Usp15 Usp53 Utp3 Vamp3
Vax2 Vdr Veph1 Vps13a Vps18 Washc4 Wdr18 Wdr77 Wdr89 Wwox Yars2 Yipf2 Zbtb4 Zc3h7b Zcchc2 Zdhhc16 Zfp142 Zfp24 Zfp260 Zfp407 Zfpm2 Zkscan6 Zmat3 ZNF395 ZNF519
